Organism: Homo sapiens
Source: MSigDB 2026.2.Hs, GO biological process

Members (86):
PPP1R3G EGF PHKG2 AKR1E2 GAA STBD1 DYRK2 HAS1 PYGB AKT2 GYS1 IGF2 PGM2 NHLRC1 RB1CC1 CLTC WIPI1 AKT1 PPP1R3E ADCY10 PYGL MIR1271 GCK IRS2 PTH
FUT3 ENPP1 MIR195 GYS2 PPP1R3F UGP2 EXT1 FUT9 PASK WDR45 IGF1 PYGM ATG2B PHKG1 G6PC1 WDR45B PPP1R3D AGL GSK3B ACADM GSK3A ATG2A INSR EPM2A AP2A1
NR1D1 INS SORBS1 INPP5K PPP1R3C PRKAG2 ATG3 EPM2AIP1 PHKA1 ATG12 SELENOS GRB10 PER2 PGM1 IRS1 PPP1CA GABARAPL1 GYG1 HAS2 PPP1R3A WIPI2 NFKB1 PHKB PDGFB MGAM
PHKA2 KHK PPP1R3B GBE1 GYG2 HAS3 MIR15B CHST1 EXT2 TGFB1 CHST7

Gene list: GOBP_POLYSACCHARIDE_METABOLIC_PROCESS
polysaccharide metabolic process
Exact source: GO:0005976
